Organism: Bos taurus
Source: Gene Ontology annotations
Aspect: biological process
Evidence codes: IEA electronic annotation; ISS sequence or structural similarity

Genes annotated directly (5):
- MME (membrane metalloendopeptidase): involved in, IEA
- IDE (insulin degrading enzyme): involved in, IEA; ISS
- CTSH (cathepsin H): involved in, ISS
- XPNPEP1 (X-prolyl aminopeptidase 1): involved in, ISS
- ACE (angiotensin I converting enzyme): involved in, ISS; IEA

GO term: bradykinin catabolic process
The chemical reactions and pathways resulting in the breakdown of the peptide bradykinin.
Identifier: GO:0010815
Parent terms: is a catabolic process
